microRNA set: PDE10A
Species: Homo sapiens
Database: miEAA, NPInter mature

microRNAs (31):
- hsa-miR-1236-3p
- hsa-miR-137-3p
- hsa-miR-155-3p
- hsa-miR-16-2-3p
- hsa-miR-185-3p
- hsa-miR-195-3p
- hsa-miR-208a-3p
- hsa-miR-208b-3p
- hsa-miR-2116-3p
- hsa-miR-25-3p
- hsa-miR-3163
- hsa-miR-3183
- hsa-miR-32-3p
- hsa-miR-338-3p
- hsa-miR-340-3p
- hsa-miR-363-3p
- hsa-miR-367-3p
- hsa-miR-374a-3p
- hsa-miR-374b-3p
- hsa-miR-4325
- hsa-miR-485-3p
- hsa-miR-499a-3p
- hsa-miR-518a-3p
- hsa-miR-520d-3p
- hsa-miR-524-3p
- hsa-miR-527
- hsa-miR-590-3p
- hsa-miR-603
- hsa-miR-92a-1-5p
- hsa-miR-92b-3p
- hsa-miR-944
